Set: DG(20:4n6/0:0/18:3n3)
Species: Homo sapiens
Database: Harmonizome dataset HMDB Metabolites of Enzymes
Link: http://www.hmdb.ca/metabolites/HMDB56336
Set type: metabolite
Association: protein-metabolite associations by manual literature curation
Measurement: association by literature curation

Genes (108):
- PLCH1 (phospholipase C eta 1)
- TRPC3 (transient receptor potential cation channel subfamily C member 3)
- DGKQ (diacylglycerol kinase theta)
- PRKCI (protein kinase C iota)
- VAV2 (vav guanine nucleotide exchange factor 2)
- AGK (acylglycerol kinase)
- VAV3 (vav guanine nucleotide exchange factor 3)
- ARHGEF28 (Rho guanine nucleotide exchange factor 28)
- CDIPT (CDP-diacylglycerol--inositol 3-phosphatidyltransferase)
- PRKCG (protein kinase C gamma)
- CDC42BPG (CDC42 binding protein kinase gamma)
- DGKA (diacylglycerol kinase alpha)
- CIT (citron rho-interacting serine/threonine kinase)
- DAGLB (diacylglycerol lipase beta)
- DGKD (diacylglycerol kinase delta)
- PLCH2 (phospholipase C eta 2)
- CDC42BPA (CDC42 binding protein kinase alpha)
- LIPF (lipase F, gastric type)
- PNPLA2 (patatin like domain 2, triacylglycerol lipase)
- RASGRP1 (RAS guanyl releasing protein 1)
- PRKCQ (protein kinase C theta)
- PNLIP (pancreatic lipase)
- RASSF1 (Ras association domain family member 1)
- CDS2 (CDP-diacylglycerol synthase 2)
- PLCB1 (phospholipase C beta 1)
- LIPC (lipase C, hepatic type)
- RASGRP2 (RAS guanyl releasing protein 2)
- PLCD4 (phospholipase C delta 4)
- PLPP1 (phospholipid phosphatase 1)
- PLCB4 (phospholipase C beta 4)
- PLCE1 (phospholipase C epsilon 1)
- TRPC6 (transient receptor potential cation channel subfamily C member 6)
- TNS2 (tensin 2)
- PITPNM1 (phosphatidylinositol transfer protein membrane associated 1)
- LIPG (lipase G, endothelial type)
- PRKCD (protein kinase C delta)
- PLEKHM1 (pleckstrin homology and RUN domain containing M1)
- PRKD2 (protein kinase D2)
- PLCG2 (phospholipase C gamma 2)
- CDS1 (CDP-diacylglycerol synthase 1)
- RAF1 (Raf-1 proto-oncogene, serine/threonine kinase)
- DGKG (diacylglycerol kinase gamma)
- PLEKHM3 (pleckstrin homology domain containing M3)
- AKAP13 (A-kinase anchoring protein 13)
- PLCZ1 (phospholipase C zeta 1)
- PRKD1 (protein kinase D1)
- ARHGEF2 (Rho/Rac guanine nucleotide exchange factor 2)
- PRKCH (protein kinase C eta)
- UNC13A (unc-13 homolog A)
- STAC3 (SH3 and cysteine rich domain 3)
- SGMS1 (sphingomyelin synthase 1)
- TRPC7 (transient receptor potential cation channel subfamily C member 7)
- DGKH (diacylglycerol kinase eta)
- DGAT2L6 (diacylglycerol O-acyltransferase 2 like 6)
- DGKK (diacylglycerol kinase kappa)
- PNPLA4 (patatin like domain 4, phospholipase and triacylglycerol lipase)
- KSR2 (kinase suppressor of ras 2)
- AWAT2 (acyl-CoA wax alcohol acyltransferase 2)
- DEF8 (differentially expressed in FDCP 8 homolog)
- DGAT2 (diacylglycerol O-acyltransferase 2)
- KSR1 (kinase suppressor of ras 1)
- SLC27A1 (solute carrier family 27 member 1)
- MOGAT2 (monoacylglycerol O-acyltransferase 2)
- UNC13B (unc-13 homolog B)
- ROCK1 (Rho associated coiled-coil containing protein kinase 1)
- PLCD1 (phospholipase C delta 1)
- PNLIPRP2 (pancreatic lipase related protein 2 (gene/pseudogene))
- ARAF (A-Raf proto-oncogene, serine/threonine kinase)
- DGKB (diacylglycerol kinase beta)
- CHPT1 (choline phosphotransferase 1)
- PLCD3 (phospholipase C delta 3)
- UNC13C (unc-13 homolog C)
- PLCG1 (phospholipase C gamma 1)
- PGS1 (phosphatidylglycerophosphate synthase 1)
- PLCB3 (phospholipase C beta 3)
- DGKE (diacylglycerol kinase epsilon)
- BRAF (B-Raf proto-oncogene, serine/threonine kinase)
- PRKCA (protein kinase C alpha)
- MYO9B (myosin IXB)
- DGKI (diacylglycerol kinase iota)
- PRKCZ (protein kinase C zeta)
- PRKCB (protein kinase C beta)
- ARHGAP29 (Rho GTPase activating protein 29)
- LIPE (lipase E, hormone sensitive type)
- PLPP3 (phospholipid phosphatase 3)
- DAGLA (diacylglycerol lipase alpha)
- PLPP2 (phospholipid phosphatase 2)
- PRKCE (protein kinase C epsilon)
- ROCK2 (Rho associated coiled-coil containing protein kinase 2)
- CDC42BPB (CDC42 binding protein kinase beta)
- RASGRP4 (RAS guanyl releasing protein 4)
- LPL (lipoprotein lipase)
- MOGAT1 (monoacylglycerol O-acyltransferase 1)
- PRKD3 (protein kinase D3)
- GAL3ST1 (galactose-3-O-sulfotransferase 1)
- MOGAT3 (monoacylglycerol O-acyltransferase 3)
- PLCB2 (phospholipase C beta 2)
- RAPGEF2 (Rap guanine nucleotide exchange factor 2)
- PNPLA3 (patatin like domain 3, 1-acylglycerol-3-phosphate O-acyltransferase)
- PCYT1A (phosphate cytidylyltransferase 1A, choline)
- PNLIPRP1 (pancreatic lipase related protein 1)
- AWAT1 (acyl-CoA wax alcohol acyltransferase 1)
- GMIP (GEM interacting protein)
- DGAT1 (diacylglycerol O-acyltransferase 1)
- ARHGAP45 (Rho GTPase activating protein 45)
- CEL (carboxyl ester lipase)
- SGMS2 (sphingomyelin synthase 2)
- PNLIPRP3 (pancreatic lipase related protein 3)
